Organism: Homo sapiens
Source: Gene Ontology annotations
Aspect: biological process
Further genes annotated only to more specific terms: 1049
Evidence codes: IBA biological aspect of ancestor; IDA direct assay; IEA electronic annotation; IMP mutant phenotype; ISS sequence or structural similarity; TAS traceable author statement

Genes annotated directly (18):
- CCDC125 (coiled-coil domain containing 125): involved in, IEA
- PKN1 (protein kinase N1): involved in, IMP PMID:21754995
- CDK6 (cyclin dependent kinase 6): involved in, ISS PMID:16767702
- CADM4: involved in, IMP (occurs in endothelial cell) PMID:25893857; IEA
- PRAG1 (PEAK1 related, kinase-activating pseudokinase 1): involved in, ISS; IBA
- PKN2 (protein kinase N2): involved in, IMP PMID:21754995
- CRK (CRK proto-oncogene, adaptor protein): involved in, IEA
- DAPK3 (death associated protein kinase 3): involved in, TAS
- ROCK1 (Rho associated coiled-coil containing protein kinase 1): involved in, TAS PMID:12778124
- PEAK1 (pseudopodium enriched atypical kinase 1): involved in, IBA
- FES (FES proto-oncogene, tyrosine kinase): involved in, IMP PMID:18046454
- ABL2 (ABL proto-oncogene 2, non-receptor tyrosine kinase): involved in, TAS PMID:20841568; IEA
- ARHGAP18 (Rho GTPase activating protein 18): involved in, IMP PMID:21865595
- ABL1 (ABL proto-oncogene 1, non-receptor tyrosine kinase): involved in, TAS PMID:20841568; IEA
- INPP5F (inositol polyphosphate-5-phosphatase F): involved in, IMP PMID:25869669; IEA
- IGSF8 (immunoglobulin superfamily member 8): involved in, IEA
- ROCK2 (Rho associated coiled-coil containing protein kinase 2): involved in, TAS PMID:12778124
- PEAK3 (PEAK family member 3): involved in, IBA

Shown not to apply (1):
- CRK : involved in, IDA PMID:17515907

GO term: regulation of cell motility
Any process that modulates the frequency, rate or extent of cell motility.
Identifier: GO:2000145
Synonyms: regulation of cell locomotion; regulation of movement of a cell
Parent terms: is a regulation of locomotion; is a regulation of cellular process
Regulates: regulates cell motility
Child terms with annotated genes: regulation of cell migration (1010); regulation of cilium-dependent cell motility (31); negative regulation of cell motility (378); positive regulation of cell motility (600)
